Gene list: TG(24:0/20:2n6/20:2n6)
Species: Homo sapiens
Database: Harmonizome dataset HMDB Metabolites of Enzymes
Link: http://www.hmdb.ca/metabolites/HMDB47424
Set type: metabolite
Association: protein-metabolite associations by manual literature curation
Measurement: association by literature curation

Genes (34):
- APOA1 (apolipoprotein A1)
- APOA4 (apolipoprotein A4)
- APOA5 (apolipoprotein A5)
- APOB (apolipoprotein B)
- APOC3 (apolipoprotein C3)
- APOE (apolipoprotein E)
- CD36 (CD36 molecule (CD36 blood group))
- CEL (carboxyl ester lipase)
- CES1 (carboxylesterase 1)
- CETP (cholesteryl ester transfer protein)
- CPT1A (carnitine palmitoyltransferase 1A)
- CPT1B (carnitine palmitoyltransferase 1B)
- CPT2 (carnitine palmitoyltransferase 2)
- DGAT1 (diacylglycerol O-acyltransferase 1)
- DGAT2 (diacylglycerol O-acyltransferase 2)
- LIPA (lipase A, lysosomal acid type)
- LIPC (lipase C, hepatic type)
- LIPE (lipase E, hormone sensitive type)
- LIPF (lipase F, gastric type)
- LIPG (lipase G, endothelial type)
- LPL (lipoprotein lipase)
- MGLL (monoglyceride lipase)
- MOGAT1 (monoacylglycerol O-acyltransferase 1)
- MOGAT2 (monoacylglycerol O-acyltransferase 2)
- MOGAT3 (monoacylglycerol O-acyltransferase 3)
- MTTP (microsomal triglyceride transfer protein)
- P4HB (prolyl 4-hydroxylase subunit beta)
- PLB1 (phospholipase B1)
- PNLIP (pancreatic lipase)
- PNLIPRP1 (pancreatic lipase related protein 1)
- PNLIPRP2 (pancreatic lipase related protein 2 (gene/pseudogene))
- PNPLA3 (patatin like domain 3, 1-acylglycerol-3-phosphate O-acyltransferase)
- PNPLA4 (patatin like domain 4, phospholipase and triacylglycerol lipase)
- SLC27A1 (solute carrier family 27 member 1)
